SRF GM12878 HG19
Homo sapiens, ChEA3, ENCODE ChIP-seq library

Content: genes bound by the factor in one ENCODE ChIP-seq experiment

Putative targets (1822):
AARSD1, AASDH, ABCB10, ABCE1, ABCF2, ABT1, ACAA1, ACAD9, ACBD5, ACBD6, ACIN1, ACO2, ACOT8, ACOX3, ACP2, ACSF3, ACSL3, ACSS1, ACTB, ACTG1, ACTR3, ACYP2, ADAR, ADAT2, ADAT3,
ADPGK, ADPRS, AFF3, AFG1L, AFG2A, AFG2B, AFG3L1P, AFTPH, AGA, AGK, AGO3, AIDA, AIM2, AKIRIN2, ALG10, ALG10B, ALKBH3, AMDHD2, ANAPC10, ANAPC2, ANKLE2, ANKRD13A, ANKRD40, ANKRD54, ANO6,
ANP32B, ANTKMT, AP1G1, AP1M1, AP2B1, AP4B1, AP4E1, AP5Z1, APBA3, APBB3, APIP, APTX, AQR, ARC, AREL1, ARFIP2, ARHGAP1, ARHGAP9, ARID3B, ARL6IP1, ARL8B, ARPC4, ARPC4-TTLL3, ARPC5, ARPP19,
ARSK, ASB2, ASF1A, ASXL1, ATAD2B, ATAD3A, ATAD3B, ATE1, ATF4, ATG16L1, ATG4B, ATG5, ATG7, ATMIN, ATP1A1-AS1, ATP9B, ATPAF1, ATR, ATRIP, ATXN1, ATXN1L, AUP1, AURKA, AURKAIP1, B4GALT1,
B4GALT7, BAG2, BANF1, BAP1, BARD1, BATF2, BBIP1, BBS1, BBS7, BCAT2, BCL10, BCL2L12, BCL2L2, BCL2L2-PABPN1, BCS1L, BDP1, BET1, BET1L, BHLHE40, BIRC3, BIRC5, BLM, BLOC1S1, BLOC1S5, BLOC1S5-TXNDC5,
BLOC1S6, BMI1, BMS1, BMS1P4, BOD1, BORCS5, BPGM, BRCA1, BRD3OS, BRF2, BRIX1, BRMS1, BROX, BSCL2, BTBD1, BUD23, BYSL, C1D, C2CD5, C8G, CALM1, CAMLG, CAMTA2, CAP1, CAPN10,
CAPZB, CARD8, CARD8-AS1, CARF, CARS2, CBLL1, CBX3, CBX7, CCAR2, CCDC12, CCDC124, CCDC136, CCDC152, CCDC163, CCDC191, CCDC57, CCDC59, CCDC69, CCDC86, CCDC88A, CCDC9, CCDC97, CCNA2, CCNB1IP1, CCNC,
CCNK, CCNL2, CCNT1, CCNT2, CCT2, CCT4, CCT5, CCT6B, CCT8, CD248, CD320, CD37, CD48, CD68, CDADC1, CDC123, CDC16, CDC23, CDC37, CDCA5, CDCA8, CDK11A, CDK11B, CDK5RAP1, CDK5RAP2,
CDK9, CDKN2AIP, CDS2, CEACAM21, CELF1, CENPBD1P, CENPK, CENPQ, CENPW, CEP290, CEP57, CEP57L1, CEP70, CFAP251, CFAP263, CFL1, CGGBP1, CHAMP1, CHCHD2, CHCHD5, CHEK1, CHERP, CHMP1B, CHMP4B, CHPF,
CIAO1, CIAO3, CIDECP1, CIMAP1B, CITED2, CLCN7, CLDND1, CLN5, CLPB, CLPTM1L, CLTA, CLTC, CMC1, CMTR1, CMTR2, CNN2, CNOT1, CNOT7, COG2, COG3, COG4, COG6, COL19A1, COMMD2, COMMD8,
COMT, COPS2, COPS4, COPS7B, COQ4, COQ7, CORO6, COX16, COX18, COX19, COX20, COX6A1, COX7A2, CPPED1, CPSF4, CPT2, CRCP, CREB3, CS, CSNK1A1, CSNK1G1, CSTF1, CSTF2T, CTCF, CTDP1,
CTDSP1, CTNNB1, CTNNBIP1, CTR9, CTSA, CTU2, CUEDC2, CUL4A, CUTA, CWC25, CWC27, CWF19L1, CYB5B, CYP20A1, DAP3, DAPK3, DCAF1, DCAF10, DCAF5, DCDC1, DCLRE1B, DCP1A, DCP1B, DCTN5, DCTN6,
DCUN1D3, DCUN1D5, DDAH1, DDOST, DDR2, DDX1, DDX18, DDX19A, DDX31, DDX39A, DDX42, DDX46, DDX49, DDX51, DDX55, DDX60, DECR1, DENND1A, DENND4B, DENND6B, DET1, DGKH, DHDDS, DHPS, DHRS1,
DHX33, DHX40, DMAP1, DNAH7, DNAJA1, DNAJB11, DNAJB12, DNAJB9, DNAJC1, DNAJC2, DNAJC24, DNAJC25, DNAJC25-GNG10, DNAJC30, DNAL4, DNLZ, DNM2, DNTTIP1, DNTTIP2, DOCK4, DOCK7, DPH1, DPH3, DPH7, DPM3,
DPP9, DPY19L3, DPY19L4, DPY30, DR1, DRAP1, DRG2, DSTYK, DTWD1, DUS1L, DUS2, DUS4L, DUSP2, DUSP22, DUSP5, DXO, DYNC1I2, DYNC2H1, DYNC2I1, DYNLRB1, DYNLT2, DZANK1, E2F8, E4F1, EBF3,
ECD, ECH1, ECHS1, EDC3, EDC4, EEF1AKMT1, EEF1B2, EEFSEC, EFCAB7, EFTUD2, EGR1, EGR3, EGR4, EID1, EIF1AD, EIF2AK3, EIF2B1, EIF2B2, EIF2B3, EIF2D, EIF2S2, EIF3D, EIF3F, EIF3G, EIF3H,
EIF3L, EIF4E2, EIF4G2, EIF5, EIF5A, EIF5B, EIF6, EIPR1, ELK1, ELL, ELL2, ELOC, ELP1, EMC3, EMC4, EMC9, EME2, EMG1, EML3, ENDOG, ENO1-AS1, EPN1, EPS15, ERCC5, ERCC6L2-AS1,
ERLIN2, ERN1, ERV3-1, ESRRA, ESS2, ESYT1, EXD2, EXD3, EXOC2, EXOSC7, EXOSC9, EXTL2, EYA3, FAF1, FAHD2A, FAM120B, FAM135A, FAM149B1, FAM32A, FAM3A, FAM53C, FAM76B, FAM86C1P, FAM91A1, FAN1,
FANCD2, FANCM, FASTKD4, FAU, FBL, FBXL15, FBXL18, FBXL19-AS1, FBXL9P, FBXO7, FBXW11, FBXW2, FBXW5, FBXW9, FCER2, FCF1, FDFT1, FEM1A, FEM1B, FGD6, FGF2, FKBP3, FKBPL, FLNA, FNDC3B,
FNTA, FOS, FOSB, FOSL1, FOSL2, FOXRED1, FRA10AC1, FRG1, FUBP3, G3BP2, GABARAPL2, GABPA, GABRB2, GADD45G, GAGE12J, GALK2, GALNT4, GAN, GAPDH, GAR1, GATC, GATM, GBA1, GBE1, GBP1,
GBP2, GCAT, GDAP1, GEM, GEMIN7, GFM2, GFRA4, GHDC, GHITM, GHRL, GIMAP5, GIN1, GINS3, GLB1L, GLIPR1, GLIPR1L1, GLIPR2, GLOD4, GLRX3, GLS, GLUD1, GMEB2, GMFG, GMPPB, GNAL,
GNG3, GNG5, GNPTG, GOLGA3, GOLM2, GORASP1, GPALPP1, GPAM, GPATCH4, GPATCH8, GPKOW, GPR132, GPR183, GRAP2, GRB2, GRK6, GRPEL2, GRWD1, GSTCD, GSTP1, GTF2E1, GTF2H3, GTF3C2, GTF3C3, GTF3C4,
GTPBP10, GUK1, H1-2, H1-4, H2AC12, H2AC17, H2AC20, H2AC8, H2BC12, H2BC5, H2BC8, H3C3, H3C8, H4C1, H4C4, H4C6, H4C9, HACE1, HAUS2, HAUS5, HAUS6, HCLS1, HDAC3, HDGF, HDLBP,
HEATR5A, HEATR6, HECTD3, HELQ, HEMK1, HERPUD1, HES6, HEXA, HEXD, HEXIM1, HFM1, HIGD2A, HIPK1, HIPK2, HIRA, HM13, HMGXB3, HMGXB4, HMX3, HNRNPA1L2, HNRNPA2B1, HNRNPD, HNRNPF, HOMER1, HOMER3,
HOXA5, HPS4, HSF2BP, HSP90AB1, HSPE1, HSPE1-MOB4, HTATSF1, HUS1, IARS1, ICE1, ICE2, IDH3B, IER2, IFI27L2, IFT56, IFT74, IGHMBP2, IKZF2, IKZF3, IL12A, IL21R, IL2RA, IMP4, IMPA1, ING4,
INO80, INO80B, INO80B-WBP1, INTS1, INTS12, IPO11, IPO4, IPPK, IQGAP1, IRAG1-AS1, IREB2, IRF2BP1, IRF3, IRF7, IRGQ, ISCU, ISG15, ISY1, ISY1-RAB43, ITFG2, ITGB3BP, JAKMIP1, JMJD4, JMJD6, JMJD8,
JPX, JRK, JUNB, KANSL3, KAT5, KAT6A, KATNB1, KAZALD1, KBTBD4, KBTBD6, KCNMB1, KCTD10, KCTD16, KCTD20, KCTD5, KDM1A, KDM3A, KDM4C, KDM5A, KDM7A, KDM8, KDSR, KIAA0753, KIAA0825, KIAA1143,
KIF15, KIF21A, KIF21B, KIF27, KIF3B, KIF6, KLC4, KLF6, KLF7, KLHDC10, KLHDC4, KLHL20, KLHL23, KLHL42, KLLN, KLRD1, KPNB1, KPTN, KRABD5, KRAS, KRR1, KRTAP9-1, KRTCAP2, KYAT1, LACTB,
LAG3, LAMP1, LAMTOR5, LARP7, LAS1L, LATS1, LCP1, LCP2, LENG8, LIAS, LIN54, LINC-PINT, LINC00526, LIX1L, LMAN2, LMBR1, LMBRD2, LOH12CR2, LONP1, LRP10, LRP12, LRRC14, LRRC24, LRRC40, LRRC41,
LRRC49, LRRC57, LRRC8A, LRSAM1, LSG1, LSP1, LTN1, LUC7L, LUC7L2, LYRM1, LYSMD3, LYST, M6PR, MAD1L1, MAGED1, MAGOH, MAGOHB, MALAT1, MALT1, MAML1, MAN2C1, MAP1LC3B2, MAP3K11, MAP3K14, MAP3K7,
MAPK14, MAPKAPK2, MAPKBP1, MARCHF8, MARK2, MBD1, MBD5, MBIP, MBNL1-AS1, MBTPS2, MCAT, MCL1, MCM8, MCUR1, MDN1, MECR, MED18, MED19, MED20, MED23, MED27, MED4, MED6, MED9, MEGF8,
MEIS1, METTL1, METTL13, METTL14, METTL21A, METTL23, METTL25B, METTL4, METTL9, MFN2, MIB2, MICU2, MIER3, MIF4GD, MIR1181, MIR1538, MIR155HG, MIR223, MIR2861, MIR3143, MIR3678, MIR3928, MIR3960, MIR4453, MIR4453HG,
MIR4505, MIR4515, MIR4530, MIR4657, MIR4736, MIR4738, MIR4777, MIR658, MIR663A, MITD1, MKLN1, MKRN2, MLST8, MMACHC, MMADHC, MMUT, MNAT1, MNT, MOB3A, MOB3C, MOCS3, MORC2, MORC3, MORF4L1, MORN1,
MOSPD3, MPHOSPH10, MRM3, MRPL1, MRPL13, MRPL16, MRPL18, MRPL2, MRPL20, MRPL21, MRPL24, MRPL3, MRPL30, MRPL39, MRPL4, MRPL40, MRPL44, MRPL48, MRPL49, MRPL54, MRPL55, MRPL58, MRPL9, MRPS15, MRPS17,
MRPS18C, MRPS23, MRPS31, MRPS34, MRRF, MS4A1, MTBP, MTCH1, MTERF4, MTF2, MTFR2, MTG1, MTG2, MTHFSD, MTIF2, MTM1, MTMR9, MTRF1, MTRF1L, MTTP, MUL1, MUS81, MVB12A, MYBL1, MYCBP2,
MYL12A, MYL9, MYO1E, MYO1G, MZT2B, N4BP1, N4BP2L2, NAA20, NAA40, NACC1, NAF1, NAGPA, NAT10, NAXD, NBR1, NBR2, NCAPD3, NCAPH2, NCBP2, NCF4, NDC80, NDOR1, NDUFA10, NDUFA5, NDUFAF1,
NDUFB3, NDUFB6, NDUFS1, NDUFS3, NDUFS5, NDUFS7, NDUFV1, NEAT1, NELFA, NELFB, NEMP1, NEURL2, NFAT5, NFIL3, NFKBIA, NFKBIB, NFKBIZ, NFX1, NFXL1, NGDN, NICN1, NIF3L1, NIPA2, NIPBL, NKAP,
NKAPP1, NKG7, NLRP1, NME1, NME1-NME2, NMI, NMNAT1, NOA1, NOAZFP, NOB1, NOC4L, NOL10, NOL11, NOL12, NOL6, NOLC1, NOM1, NOSIP, NOXA1, NPHP1, NPLOC4, NPM3, NR1H2, NR2F1, NR2F6,
NR4A2, NR4A3, NRAS, NRDC, NRIP1, NRIP3, NSA2, NSL1, NSMCE2, NSUN5, NT5C3B, NT5DC1, NTAQ1, NUBPL, NUDCD3, NUDT5, NUDT6, NUF2, NUFIP1, NUMBL, NUP107, NUP133, NUP155, NUP214, NUP35,
NUP42, NUP54, NUP93, NVL, OFD1, OGDH, OGFOD2, OGT, OMA1, OPA1, OPA3, OR4C46, ORC1, ORC3, ORMDL3, OSBPL2, OSBPL8, OST4, OTUD6B, OTUD7B, OVCA2, OXNAD1, PABIR1, PABPC1L, PABPC4,
PAK1IP1, PALB2, PANX1, PARN, PARP1, PARS2, PCBP1, PCBP1-AS1, PCED1A, PCF11, PCID2, PCM1, PCNA, PCNP, PCNX3, PCYT1A, PDCD1LG2, PDCD5, PDCD6, PDCD7, PDCL3, PDHX, PDIA4, PDLIM5, PELP1,
PEMT, PET117, PEX1, PEX10, PEX13, PEX14, PEX16, PEX3, PFAS, PFKFB3, PFKM, PFN1, PGBD4, PGD, PGS1, PHB2, PHF14, PHF20L1, PHF5A, PHF7, PHTF1, PICALM, PIGG, PIGQ, PIGU,
PIH1D2, PIK3R4, PIKFYVE, PINX1, PITPNA, PKN2, PLA2G15, PLAA, PLEKHA8P1, PLEKHG2, PLEKHM3, PLOD1, PLPP6, PLPPR2, PMM1, POC1B, POC1B-GALNT4, POFUT3, POLA1, POLD1, POLDIP2, POLDIP3, POLG, POLM, POLR1C,
POLR1F, POLR1H, POLR2A, POLR2K, POLR3B, POLR3F, POMT1, POP4, PPAN, PPAN-P2RY11, PPHLN1, PPIA, PPIG, PPIL1, PPIL3, PPIL4, PPM1A, PPP1R12C, PPP1R37, PPP2R3B, PPP4R3A, PPWD1, PRCD, PRCP, PRDM15,
PRDM4, PRELID1, PRKAB1, PRKAB2, PRKRIP1, PRM1, PRMT3, PROSER1, PRPF18, PRPF19, PRPF31, PRPF38A, PRR14, PRRT3, PRSS30P, PSD, PSKH1, PSMD11, PSMD3, PSMD8, PSMG3, PSMG3-AS1, PSMG4, PTCD1, PTEN,
PTER, PTGR3, PTMS, PTOV1, PTPN11, PTPN6, PTPRCAP, PTS, PUM3, PURB, PURG, PUS10, PWP1, PXT1, QTRT2, RAB11A, RAB11B, RAB11FIP1, RAB18, RAB24, RAB27A, RAB39B, RAB40C, RAB8A, RAB8B,
RABEP2, RABL3, RAC3, RACK1, RAD1, RAD17, RAD18, RAD51AP2, RAD51C, RAD52, RAD54L, RAD9B, RAET1K, RAF1, RAMAC, RANBP1, RANBP2, RANBP6, RAPGEF6, RARS1, RARS2, RASAL2, RBBP5, RBM15B, RBM18,
RBM19, RBM22, RBM28, RBM3, RBM39, RBM42, RBM48, RBM6, RBM8A, RBSN, RCE1, RCHY1, RCOR3, RCSD1, RECQL4, RECQL5, RELL2, RER1, REV3L, REXO4, RFC1, RFC4, RFT1, RFXANK, RGL2,
RGS5, RIC8A, RIF1, RLF, RMDN3, RMND1, RNASE6, RNASEH1, RNASEH1-DT, RNASEH2B, RNASEK, RNF114, RNF139, RNF141, RNF166, RNF185, RNF25, RNF6, RNF8, RNH1, RNU11, RNU12, RNU4ATAC, ROCK1, ROM1,
RPGR, RPIA, RPL10, RPL12, RPL18, RPL21, RPL21P28, RPL22, RPL23, RPL23AP82, RPL24, RPL26, RPL27, RPL29, RPL31, RPL32, RPL37, RPL38, RPL39, RPL8, RPL9, RPLP0, RPLP2, RPN1, RPRD1B,
RPS15A, RPS19, RPS19BP1, RPS20, RPS25, RPS27A, RPS6KB2, RPS7, RPS8, RPUSD2, RRM1, RRP1, RRP15, RRP1B, RRS1, RSBN1, RSF1, RSPH3, RSRC1, RSU1, RTTN, RUFY1, RUFY3, RUNDC1, RUVBL1,
RWDD1, S100PBP, SAMD4B, SAP30BP, SAR1B, SARAF, SAXO6, SBDS, SBDSP1, SCAF1, SCAF11, SCAMP1, SCAMP4, SCAND2P, SCARNA17, SCFD2, SDHAF3, SDSL, SEC13, SEC16A, SEC22B, SECISBP2, SELENOK, SELPLG, SEMA3G,
SENP1, SENP2, SENP3, SENP3-EIF4A1, SENP5, SEPTIN7P2, SERPINB8, SERTAD3, SETDB1, SEZ6, SF3A3, SF3B3, SF3B5, SGF29, SHLD2, SHOC2, SINHCAF, SIRT2, SIRT6, SIVA1, SKAP2, SKIC3, SKIC8, SKP2, SLC10A7,
SLC25A16, SLC25A17, SLC25A46, SLC25A53, SLC2A5, SLC30A7, SLC33A1, SLC35A3, SLC35A4, SLC35A5, SLC35B1, SLC35B4, SLC35C1, SLC35E1, SLC35F5, SLC35H1, SLC38A6, SLC38A9, SLC39A10, SLC39A13, SLC39A3, SLC39A8, SLC43A1, SLC44A1, SLC7A1,
SLC8B1, SLC9B1, SLF1, SLX9, SMARCAD1, SMCR8, SMG5, SMG7-AS1, SMG8, SMU1, SMYD2, SNAPC5, SND1, SNF8, SNHG5, SNHG7, SNORA70, SNORA7A, SNORD51, SNORD54, SNRNP27, SNRPA1, SNRPB, SNRPB2, SNRPD1,
SNRPD3, SNX18, SNX5, SOCS1, SOCS4, SP100, SP140L, SPAG7, SPAG8, SPAG9, SPAST, SPDYE8, SPHK2, SPRR2C, SPRYD4, SPRYD7, SPTLC1, SPTY2D1, SREK1, SREK1IP1, SRF, SRFBP1, SRP19, SRPRA, SRRD,
SRRM1, SRRT, SRSF11, SRSF2, SRSF7, SRSF8, SSBP1, SSNA1, SSU72, ST7-AS1, STAG1, STARD3, STAT1, STAT2, STK16, STK17A, STK36, STOML2, STRADB, STRN3, STX10, STX12, STX16, STX16-NPEPL1, STX18,
STX18-AS1, STX4, SUGP1, SUGT1, SUN2, SUPT5H, SUPT7L, SUPV3L1, SURF4, SURF6, SVIP, SYF2, SYNJ2, TACC3, TACO1, TADA3, TAF11, TAF3, TAF4, TAF5L, TAF9, TAGAP, TANK, TAOK3, TARS2,
TASOR2, TATDN3, TBC1D10B, TBC1D13, TBC1D14, TBC1D19, TBC1D22A, TBCCD1, TBCE, TBL3, TBP, TBXAS1, TCEA1, TCF7, TCIRG1, TCP1, TEFM, TEP1, TERC, TEX2, TEX264, TFG, TFIP11, TFPT, TGS1,
THADA, THAP10, THAP5, THAP6, THOC1, THSD1P1, THUMPD1, TIGD1, TIMCC, TIMM10B, TIPARP, TIPRL, TLE3, TLE4, TLN1, TM9SF2, TMBIM4, TMBIM6, TMED10, TMEM101, TMEM106B, TMEM123, TMEM126A, TMEM127, TMEM128,
TMEM129, TMEM134, TMEM147, TMEM167B, TMEM183A, TMEM183BP, TMEM184C, TMEM191C, TMEM198, TMEM203, TMEM208, TMEM222, TMEM231, TMEM25, TMEM39A, TMEM41A, TMEM41B, TMEM68, TMEM69, TMEM79, TMEM87B, TMTC3, TMX2, TMX2-CTNND1, TNFSF9,
TNIK, TNPO3, TNRC6A, TNRC6B, TOB2, TOMM6, TOP3A, TOP3B, TOPBP1, TPI1P2, TPK1, TPP2, TPR, TPRKB, TPT1, TRAF3IP2-AS1, TRAF7, TRAK2, TRAP1, TRAPPC10, TRAPPC12, TRAPPC2, TRAPPC2B, TRAPPC4, TREML2,
TRIAP1, TRIM13, TRIM44, TRIM52, TRIP4, TRMT1, TRMT10A, TRMT10C, TRMT2A, TRMT44, TRMT5, TRMT6, TRMT61B, TRMU, TRPC4AP, TRUB1, TRUB2, TSEN15, TSFM, TSHZ1, TSLIG3A, TSLIG3B, TSN, TSPAN9, TSR2,
TSSC4, TTC1, TTC21A, TTC4, TTF1, TTI1, TTLL5, TUBGCP3, TUBGCP6, TUFM, TUFT1, TUG1, TUT1, TUT7, TVP23B, TXLNG, TXNDC17, TXNDC9, TXNRD2, TYW1, TYW1B, TYW2, U2AF1, U2SURP, UBAC1,
UBALD1, UBAP1, UBAP2L, UBE2M, UBE2T, UBE3B, UBE4A, UBIAD1, UBQLN1, UBR4, UBXN10, UCHL5, UFL1, UHRF2, ULK4, UMPS, UNK, UPF2, UQCR11, UQCRH, URB2, UROD, USE1, USP14, USP15,
USP16, USP20, USP3, USP30, USP49, USPL1, UTP23, UTP3, UVRAG, VAMP4, VASP, VCL, VCPKMT, VEZT, VGF, VIL1, VIRMA, VKORC1L1, VMA12, VPS13B, VPS13D, VPS16, VPS18, VPS25, VPS26B,
VPS26C, VPS28, VPS29, VPS33A, VPS33B, VPS37A, VPS4B, VPS72, VTI1A, VTRNA1-1, VWA8, WAC, WARS1, WASHC5, WBP2, WDFY1, WDHD1, WDR1, WDR11, WDR12, WDR13, WDR24, WDR25, WDR31, WDR36,
WDR4, WDR44, WDR45B, WDR47, WDR53, WDR75, WDR83OS, WFDC3, WIZ, WWTR1-AS1, XAB2, XPNPEP3, XPO4, XRN1, XRN2, YARS1, YBEY, YDJC, YIF1A, YIPF2, YIPF3, YIPF5, YJU2, YTHDC1, YTHDF2,
YWHAZ, YY1AP1, ZBTB11, ZBTB26, ZBTB4, ZBTB40, ZBTB45, ZBTB5, ZBTB7B, ZC3H15, ZC3H18, ZC3H3, ZC3H6, ZC3HC1, ZCCHC7, ZCCHC9, ZCRB1, ZDHHC3, ZDHHC6, ZER1, ZFAND2A, ZFAND2B, ZFAS1, ZFP3, ZFP36,
ZFP62, ZFPL1, ZFYVE26, ZFYVE28, ZMIZ2, ZMPSTE24, ZNF133, ZNF138, ZNF140, ZNF142, ZNF160, ZNF165, ZNF180, ZNF181, ZNF195, ZNF2, ZNF23, ZNF252P, ZNF254, ZNF26, ZNF263, ZNF266, ZNF268, ZNF276, ZNF277,
ZNF286A, ZNF3, ZNF304, ZNF331, ZNF337, ZNF341, ZNF35, ZNF350, ZNF37A, ZNF384, ZNF391, ZNF408, ZNF426, ZNF444, ZNF451, ZNF460, ZNF493, ZNF501, ZNF530, ZNF547, ZNF548, ZNF561, ZNF562, ZNF569, ZNF570,
ZNF575, ZNF576, ZNF579, ZNF580, ZNF581, ZNF585B, ZNF614, ZNF626, ZNF628, ZNF644, ZNF646, ZNF653, ZNF668, ZNF669, ZNF701, ZNF708, ZNF724, ZNF738, ZNF74, ZNF747, ZNF76, ZNF768, ZNF770, ZNF778, ZNF787,
ZNF805, ZNF830, ZNF837, ZNF839, ZNF841, ZNF846, ZNF850, ZNF91, ZNFX1, ZNHIT2, ZNHIT3, ZNRD2, ZPBP, ZRANB2, ZSCAN12, ZSCAN20, ZSCAN22, ZSCAN9, ZSWIM3, ZSWIM4, ZSWIM6, ZYX
